Organism: Homo sapiens
Source: Harmonizome dataset GO Biological Process Annotations 2015
Set type: biological process

Genes (370):
KIF14, RLIM, EDEM1, DNAJC10, USP44, KCTD13, RNF8, USP24, ERLIN1, ARRB2, USP25, USP51, PSMB4, UBE2L3, PSMB5, DDIT3, UBXN8, VCP, USP17L22, NDFIP1, ISG15, PTPN23, PSMC4, BAP1, USP7,
PSMD7, FBXL19, PSMD14, ANAPC7, USP28, ATXN3, UBE2R2, USP3, PSMD2, FOXRED2, PSMD6, USP1, FBXO8, USP17L4, FBXW4, DERL2, ARIH1, PSMF1, AMFR, VPS28, PSMC3, PSMB8, USP14, FBXO4, UBA52,
USP33, ZMPSTE24, WWP2, CUL9, PSMD4, UBE2D3, PSMD12, PSMA7, EDEM3, RPS27A, PSMB7, RNF126, KCTD10, USP8, PCYOX1L, STT3B, USP27X, PCYOX1, USP43, KLHL42, USP17L10, UBE2W, USP26, CDC23, PSMD3,
FBXW7, FBXW5, CDC34, FAF1, USP10, ANAPC10, USP17L12, CDK2, UBE2D2, TGFB1I1, UBE2A, BUB3, ZNRF3, RNF121, NEDD8, UBE2U, MVB12B, PSMC5, FBXO22, UBE2G1, USP17L5, PSMD5, PSMD9, ATXN3L, UBE2H,
UBA1, ANAPC1, PSMA4, UBA7, XBP1, FBXO7, USP17L3, PSMC6, TRIM13, LONP1, UBE2K, RAD23A, CHFR, ECRG4, PSMA3, PINK1, NFE2L2, USP35, UBXN11, SYVN1, PRKN, USP6, USP17L7, UHRF2, USP17L8,
PCNP, USP37, USP46, UBXN2A, RNF6, USP11, CLOCK, SDF2L1, RNF187, UBXN1, CIT, USP4, UBR5, USP47, USP42, USP19, FZR1, SQSTM1, USP9X, UBAP1, NHLRC1, SIAH2, NSFL1C, FBXO2, SKP1,
HDAC6, UBC, PSMD11, ANAPC4, USP17L2, MAD2L1, ANAPC2, WWP1, WWTR1, FBXL5, KAT5, USP20, AURKA, PSMD10, USP9Y, ITCH, UBE3A, FBXO6, HECTD3, UBE2N, PSMC1, USP34, CCNB1, DTL, PSMD13,
FBXW9, ZNRF1, USP15, TRIM9, UBA6, RHBDD1, CUL1, BMAL1, FBXL12, CUL5, UBE2J2, USP18, CRBN, GSK3A, ECPAS, USP38, USP54, BFAR, KLHL20, UBXN2B, JKAMP, CUL2, UBE2G2, UBE4B, SELENOS,
DERL3, PML, MAN1B1, MVB12A, PSMC2, TNFAIP1, TRIM63, USP49, SMURF1, BTRC, UCHL5, RFFL, FBXL2, DDB1, PSMB2, USP45, BAG6, ELOC, UCHL3, UBE2J1, ANAPC5, RNF175, SMURF2, USP2, UBE2B,
UCHL1, NUB1, USP17L21, CUL7, TBL1X, RNF4, HSPA5, PSME3, HSP90B1, FBXL7, NPLOC4, UBD, TMEM67, CYLD, FBXW11, OS9, RBCK1, FBXL4, USP40, CDC27, PSME2, DERL1, UBE2I, SEL1L, UBB,
USP17L19, TBL1XR1, PSMA6, TRPC4AP, AURKB, PPP2CB, WFS1, USP36, SKP2, PTTG1, CCNF, PSMD8, SPOPL, RNF34, RNF168, CUL4B, USP39, USP22, UBE2E1, BUB1B, NEDD4, SIAH1, UFD1, TTC3, PSME4,
USP30, PSMA8, FBXO11, CDC26, SIAH3, ZSWIM9, FBXL3, NEK2, USP50, SPOP, BIRC2, AGAP3, USP32, USP29, USP13, USP16, VPS37A, USP17L13, UBE2C, CDC16, ARRB1, UBE2D1, HERPUD1, CUL4A, UBR2,
PSMB1, TOPORS, USP12, PSMB9, USP17L18, RBX1, USP17L20, APC, RNF103, UBR3, USP53, PPP2R5C, UBR1, USP17L11, CDK1, TSG101, ERCC8, VPS4B, USP17L1, VPS4A, RNF111, RNF115, NEDD4L, ERLIN2, PSMD1,
PSME1, UBE4A, USP31, USP48, RNF5, PCBP2, USP5, CACUL1, PLK1, FBXO21, RNF20, SIRT1, PSMB6, SIRT2, YOD1, CUL3, DNAJB9, SEC61B, COPS3, USP17L17, USP21, FBXO9, UBE2S, CDC20, WNT1,
STUB1, PSMB10, PSMA1, RAD23B, FBXO45, TOR1A, FBXO5, ANAPC11, PSMA2, TRIM38, UBE2L6, RNF216, PSMA5, RNF40, TOM1L1, PSMB3, FBXL15, FBXO31, MTA1, PSMB11

Gene list: modification-dependent protein catabolic process
The chemical reactions and pathways resulting in the breakdown of a protein or peptide by hydrolysis of its peptide bonds, initiated by the covalent modification of the target protein. (Gene Ontology, GO_0019941)
Link: http://amigo.geneontology.org/amigo/term/GO:0019941
